Organism: Mus musculus
Source: Alliance of Genome Resources disease annotations
Evidence codes: IEA electronic annotation

Associated genes (1):
- Pla2g5 (phospholipase A2, group V): implicated via orthology, IEA based on PLA2G5 (Hsa)

Disease: familial benign fleck retina
A retinal disease characterized by a striking pattern of diffuse, yellow-white, fleck-like lesions extending to the far periphery of the retina but with no apparent visual or electrophysiologic deficits that has material basis in homozygous or compound heterozygous mutation in the PLA2G5 gene on chromosome 1p36.13.
Identifier: DOID:0111677
Synonyms: FAMILIAL BENIGN FLECKED RETINA; FRFB; PLA2G5-RELATED DISORDERS
Parent terms: is a autosomal recessive disease; is a retinal disease; is a Hereditary Eye Diseases
